# taurine biosynthesis I

Organism: Homo sapiens
Source: Biocyc, Enrichment Map gene sets

Genes (3):
CDO1, CSAD, FMO1

Identifier: PWY-5331
